Relations of Homo sapiens ELMO2 in curated interaction databases, through Pathway Commons

ELMO2 interacts with ARHGAP11B (BioGRID) [PMID 32203420]; ARL4A (BioGRID) [PMID 21930703]; ARRB1 (IntAct/BioGRID) [PMID 28514442, 33961781]; BTRC (BioGRID) [PMID 25900982]; C3orf18 (BioGRID) [PMID 33961781]; C9orf78 (BioGRID) [PMID 35241646]; CALM2 (IntAct) [PMID 16512683]; CCDC167 (BioGRID) [PMID 33961781]; CDC27 (BioGRID) [PMID 26882976]; CEP135 (IntAct/BioGRID) [PMID 26496610]; CHN2 (BioGRID) [PMID 32203420]; CRK (IntAct/BioGRID) [PMID 31980649, 33961781]; CRKL (IntAct/BioGRID) [PMID 26496610, 33961781]; DET1 (BioGRID) [PMID 37689310]; DGCR2 (BioGRID) [PMID 33961781]; DOCK1 (IntAct/BioGRID/HPRD) [PMID 11703939, 17960134, 32203420]; DOCK2 (BioGRID) [PMID 32203420]; DOCK3 (IntAct/BioGRID) [PMID 32203420, 33961781]; DOCK4 (BioGRID) [PMID 32203420, 32296183, 33961781]; DOCK5 (IntAct/BioGRID) [PMID 28514442, 32203420, 33961781]; DRG1 (BioGRID) [PMID 35271311]; DYNC1I2 (BioGRID) [PMID 28718761]; EGFR (BioGRID) [PMID 25754235]; ELMO1 (IntAct/BioGRID) [PMID 17960134, 26186194, 28514442, 33961781]; ELMO3 (IntAct/BioGRID) [PMID 28514442, 33961781].
ELMO2 interacts with EPHA1 (IntAct/BioGRID) [PMID 28514442, 33961781]; ERMAP (IntAct/BioGRID) [PMID 28514442, 33961781]; FBXW11 (BioGRID) [PMID 25332235]; GRB2 (IntAct/BioGRID) [PMID 21706016, 28514442, 31980649, 33961781]; GRIN1 (BioGRID) [PMID 33961781]; LLGL2 (BioGRID) [PMID 33961781]; MAGI1 (IntAct) [PMID 28514442]; MAPT (IntAct) [PMID 26269332]; METTL13 (BioGRID) [PMID 35831314]; MLH1 (IntAct/BioGRID) [PMID 26496610]; NPM1 (BioGRID) [PMID 23402259]; NQO2 (BioGRID) [PMID 35831314]; NUAK1 (BioGRID) [PMID 33961781]; PLEKHA4 (BioGRID) [PMID 31091453]; RAC1 (BioGRID) [PMID 31871319]; RAC2 (IntAct/BioGRID) [PMID 28514442, 33961781]; RACGAP1 (BioGRID) [PMID 32203420]; RARA (BioGRID) [PMID 23402259]; RHOG (BioGRID/HPRD) [PMID 12879077, 31871319]; RPS6KA2 (BioGRID) [PMID 31678930]; SEMA4C (BioGRID) [PMID 33961781]; SNAI1 (BioGRID) [PMID 29331416]; TRIM67 (BioGRID) [PMID 36215168]; VIRMA (BioGRID) [PMID 29507755]; YWHAG (IntAct/BioGRID) [PMID 36931259].
ELMO2 interacts with ZRANB1 (BioGRID) [PMID 35944360].